Organism: Caenorhabditis elegans
Source: WormBase anatomy annotations
Further genes annotated only to more specific terms: 443

Genes expressed here: enriched, WBPaper00061651 (104):
mtq-2, hil-2, pdi-6, hsp-16.41, D2023.3, unc-69, egl-46, W05E10.2, lron-9, ZK54.3, K09D9.1, fox-1, scp-1, glb-10, oig-5, comt-3, ser-2, C49G7.12, sup-9, twk-49, unc-54, snt-5, Y53F4B.45, act-4, F44E5.5,
F07H5.3, Y43F8B.2, ten-1, lmd-3, rhgf-1, pll-1, unc-10, lgc-57, lim-4, F21F3.6, myrf-2, lron-5, rcan-1, K09F6.10, Y17D7B.4, cdr-4, K09F6.13, Y53F4B.51, tsp-7, flp-12, tent-5, VM106R.1, unc-115, F32B4.5, lgc-47,
nssp-52, nlp-49, F20B6.4, ZK265.7, aip-1, hsp-70, T27A10.2, tba-1, ubh-1, clh-2, lst-4, W02C12.2, eat-16, cho-1, gdi-1, sup-1, T05H10.8, Y53F4B.14, cest-19, xbp-1, twk-48, B0563.6, nssp-79, pkc-1, rskn-1,
hsp-16.2, ida-1, nep-21, lim-9, mig-1, ndrr-2, glb-11, zag-1, aqp-7, F44E5.4, ast-1, C24D10.49, lron-6, nlp-35, ins-17, W05B5.1, txt-13, lad-2, azin-1, lron-10, nlp-47, nlp-20, nac-3, hot-5, F54G2.1,
zyx-1, K07C11.8, F17C11.11, nlp-59

Structure: SMB
Neuron class of four motoneurons, which innervate muscles in the head via NMJs in the nerve ring and also send processes posteriorly down the sub-lateral cords.
Identifier: WBbt:0005355
Parent terms: is a cholinergic neuron; is a nerve ring neuron; is a head motor neuron
Child terms with annotated genes: SMBVR (333); SMBVL (333); SMBDR (333); SMBDL (477)
